# SNAPC2

Organism: Homo sapiens
Source: Harmonizome dataset Pathway Commons Protein-Protein Interactions
Set type: interacting protein
Association: protein-protein associations from low-throughput or high-throughput protein-protein interaction data
Measurement: association by data aggregation

small nuclear RNA activating complex, polypeptide 2, 45kDa. This gene encodes a subunit of the snRNA-activating protein complex which is associated with the TATA box-binding protein. The encoded protein is necessary for RNA polymerase II and III dependent small-nuclear RNA gene transcription. Alternative splicing results in multiple transcript variants. [provided by RefSeq, Nov 2009] (NCBI Entrez Gene Database, 6618)

Genes (4):
SNAPC1, SNAPC3, SNAPC4, TBP

Link: http://www.ncbi.nlm.nih.gov/gene/6618
